Organism: Homo sapiens
Source: Enrichr library Rare Diseases AutoRIF Gene Lists
Set type: genes associated with a disease
Resource: https://amp.pharm.mssm.edu/geneshot/

Genes (111):
- ABL1 (ABL proto-oncogene 1, non-receptor tyrosine kinase)
- APOE (apolipoprotein E)
- ARHGEF1 (Rho guanine nucleotide exchange factor 1)
- ASXL1 (ASXL transcriptional regulator 1)
- ATM (ATM serine/threonine kinase)
- BCR (BCR activator of RhoGEF and GTPase)
- BIRC2 (baculoviral IAP repeat containing 2)
- BMX (BMX non-receptor tyrosine kinase)
- BTK (Bruton tyrosine kinase)
- C3 (complement C3)
- CA2 (carbonic anhydrase 2)
- CALR (calreticulin)
- CASP3 (caspase 3)
- CBFB (core-binding factor subunit beta)
- CBL (Cbl proto-oncogene)
- CD14 (CD14 molecule)
- CD19 (CD19 molecule)
- CD33 (CD33 molecule)
- CD34 (CD34 molecule)
- CD5 (CD5 molecule)
- CD68 (CD68 molecule)
- CD9 (CD9 molecule)
- CDKN1A (cyclin dependent kinase inhibitor 1A)
- CDKN1B (cyclin dependent kinase inhibitor 1B)
- CEACAM5 (CEA cell adhesion molecule 5)
- CEBPA (CCAAT enhancer binding protein alpha)
- CEL (carboxyl ester lipase)
- CIC (capicua transcriptional repressor)
- CLC (Charcot-Leyden crystal galectin)
- CSF3 (colony stimulating factor 3)
- CSF3R (colony stimulating factor 3 receptor)
- CYBB (cytochrome b-245 beta chain)
- DAO (D-amino acid oxidase)
- DAP (death associated protein)
- DNMT3A (DNA methyltransferase 3 alpha)
- EBP (EBP cholestenol delta-isomerase)
- ECD (ecdysoneless cell cycle regulator)
- EED (embryonic ectoderm development)
- EPO (erythropoietin)
- ETNK1 (ethanolamine kinase 1)
- EZH2 (enhancer of zeste 2 polycomb repressive complex 2 subunit)
- FAS (Fas cell surface death receptor)
- FGFR1 (fibroblast growth factor receptor 1)
- FIP1L1 (factor interacting with PAPOLA and CPSF1)
- FLT3 (fms related receptor tyrosine kinase 3)
- GALE (UDP-galactose-4-epimerase)
- GAN (gigaxonin)
- GDA (guanine deaminase)
- GPI (glucose-6-phosphate isomerase)
- GRB2 (growth factor receptor bound protein 2)
- GRM1 (glutamate metabotropic receptor 1)
- HOXA5 (homeobox A5)
- HOXA9 (homeobox A9)
- HP (haptoglobin)
- HPRT1 (hypoxanthine phosphoribosyltransferase 1)
- IDH1 (isocitrate dehydrogenase (NADP(+)) 1)
- IFNG (interferon gamma)
- IL10 (interleukin 10)
- IRF8 (interferon regulatory factor 8)
- JAK1 (Janus kinase 1)
- JAK2 (Janus kinase 2)
- KIT (KIT proto-oncogene, receptor tyrosine kinase)
- KRAS (KRas proto-oncogene, GTPase)
- KSR1 (kinase suppressor of ras 1)
- MAG (myelin associated glycoprotein)
- MARS1 (methionyl-tRNA synthetase 1)
- MBP (myelin basic protein)
- MECOM (MDS1 and EVI1 complex locus)
- MEIS1 (Meis homeobox 1)
- MMUT (methylmalonyl-CoA mutase)
- MPL (MPL proto-oncogene, thrombopoietin receptor)
- MYC (MYC proto-oncogene, bHLH transcription factor)
- MYH11 (myosin heavy chain 11)
- NF1 (neurofibromin 1)
- NOS2 (nitric oxide synthase 2)
- NOTO (notochord homeobox)
- NPM1 (nucleophosmin 1)
- NRAS (NRAS proto-oncogene, GTPase)
- NUP98 (nucleoporin 98 and 96 precursor)
- OLAH (oleoyl-ACP hydrolase)
- PDGFRA (platelet derived growth factor receptor alpha)
- PDGFRB (platelet derived growth factor receptor beta)
- PIK3CD (phosphatidylinositol-4,5-bisphosphate 3-kinase catalytic subunit delta)
- PIM3 (Pim-3 proto-oncogene, serine/threonine kinase)
- PLG (plasminogen)
- PTH (parathyroid hormone)
- PTPN11 (protein tyrosine phosphatase non-receptor type 11)
- RARS1 (arginyl-tRNA synthetase 1)
- RET (ret proto-oncogene)
- RUNX1 (RUNX family transcription factor 1)
- RUNX1T1 (RUNX1 partner transcriptional co-repressor 1)
- SEPTIN6 (septin 6)
- SEPTIN9 (septin 9)
- SETBP1 (SET binding protein 1)
- SF3B1 (splicing factor 3b subunit 1)
- SP2 (Sp2 transcription factor)
- SPTAN1 (spectrin alpha, non-erythrocytic 1)
- SRC (SRC proto-oncogene, non-receptor tyrosine kinase)
- SRSF2 (serine and arginine rich splicing factor 2)
- STAG2 (STAG2 cohesin complex component)
- STAT3 (signal transducer and activator of transcription 3)
- STAT5B (signal transducer and activator of transcription 5B)
- TET2 (tet methylcytosine dioxygenase 2)
- TNF (tumor necrosis factor)
- TNK2 (tyrosine kinase non receptor 2)
- TP53 (tumor protein p53)
- U2AF1 (U2 small nuclear RNA auxiliary factor 1)
- VIM (vimentin)
- VIP (vasoactive intestinal peptide)
- XIAP (X-linked inhibitor of apoptosis)
- ZRSR2 (zinc finger CCCH-type, RNA binding motif and serine/arginine rich 2)

Set: Chronic neutrophilic leukemia
